Organism: Mus musculus
Source: Gene Ontology annotations
Aspect: biological process
Evidence codes: ISO sequence orthology

Genes annotated directly (1):
- Tnf (tumor necrosis factor): involved in, ISO

GO term: positive regulation of fractalkine production
Any process that activates or increases the frequency, rate, or extent of fractalkine production.
Identifier: GO:0032724
Synonyms: up regulation of fractalkine production; up-regulation of fractalkine production; upregulation of fractalkine production
Parent terms: is a regulation of fractalkine production; is a positive regulation of chemokine production
Regulates: positively regulates fractalkine production
